# PMC2945029__F6

Organism: Homo sapiens
Source: Harmonizome dataset PFOCR Pathway Figure Associations 2024
Set type: pathway
Association: protein-pathway associations extracted from figures in published literature
Measurement: association by literature curation

Pathways and networks related to chondrocyte proteins identified by proteomics as altered by GS and/or CS (Pathway Figure Optical Character Recognition, )

Genes (11):
ANXA2 GSTP1 ALDOA SOD2 ANXA5 ANXA1 PGK1 ACTB PGAM1 PDIA3 HSPB1

Study: PMC2945029
Link: https://pfocr.wikipathways.org/figures/PMC2945029__F6.html
